Organism: Homo sapiens
Source: Harmonizome dataset HuGE Navigator Gene-Phenotype Associations
Set type: phenotype
Association: gene-phenotype associations by automated GWAS curation
Measurement: genetic association by text-mining

Genes (20):
- ABO (ABO, alpha 1-3-N-acetylgalactosaminyltransferase and alpha 1-3-galactosyltransferase)
- CBS (cystathionine beta-synthase)
- F12 (coagulation factor XII)
- F13A1 (coagulation factor XIII A chain)
- F2 (coagulation factor II, thrombin)
- F5 (coagulation factor V)
- F7 (coagulation factor VII)
- F8 (coagulation factor VIII)
- GRK6 (G protein-coupled receptor kinase 6)
- HFE (homeostatic iron regulator)
- HRG (histidine rich glycoprotein)
- ITGA2 (integrin subunit alpha 2)
- JAK2 (Janus kinase 2)
- KLKB1 (kallikrein B1)
- KNG1 (kininogen 1)
- MTHFR (methylenetetrahydrofolate reductase)
- PROC (protein C, inactivator of coagulation factors Va and VIIIa)
- PROCR (protein C receptor)
- SERPINE1 (serpin family E member 1)
- SLC19A2 (solute carrier family 19 member 2)

Set: Activated Protein C Resistance
Poor anticoagulant response to activated protein C. A plasma is termed 'APC resistant' when the addition of exogenous APC fails to prolong its clotting time in an activated partial thromboplastin time assay. (Human Phenotype Ontology, HP_0012175)
